# eukaryotic initiation factor 4E binding

Organism: Mus musculus
Source: Gene Ontology annotations
Aspect: molecular function
Evidence codes: IBA biological aspect of ancestor; IEA electronic annotation; IMP mutant phenotype; IPI physical interaction; ISO sequence orthology; ISS sequence or structural similarity; TAS traceable author statement

Binding to eukaryotic initiation factor 4E, a polypeptide factor involved in the initiation of ribosome-mediated translation.

Genes annotated directly (9):
- Angel1 (angel homolog 1): enables, ISS; IEA; ISO
- Ddx3x (DEAD box helicase 3, X-linked): enables, ISS; ISO
- Eif4ebp1 (eukaryotic translation initiation factor 4E binding protein 1): enables, IPI with Dnaja1 (has input Dnaja1) PMID:16142217; IEA; IBA; ISO
- Eif4ebp2 (eukaryotic translation initiation factor 4E binding protein 2): enables, IMP PMID:20347422; IEA; IBA
- Eif4ebp3 (eukaryotic translation initiation factor 4E binding protein 3): enables, IEA; IBA
- Eif4g1 (eukaryotic translation initiation factor 4, gamma 1): enables, ISO
- Hhex (hematopoietically expressed homeobox): enables, ISO
- Larp1 (La ribonucleoprotein 1, translational regulator): enables, ISS; IEA; ISO
- Rbx1 (ring-box 1): enables, TAS PMID:10213692

Identifier: GO:0008190
Synonyms: eIF4E binding
Parent terms: is a translation initiation factor binding
